MP_ABSENT_ENDOLYMPHATIC_DUCT
Mus musculus, MSigDB 2026.2.Mm, Mammalian Phenotype Ontology

missing small membranous canal of the inner ear; connecting membranous labyrinth with the endolymphatic sac

Exact source: MP:0000041

Members (8):
Dlx5, Eya1, Fgf3, Gbx2, Hoxa1, Mafb, Shh, Slc25a13
